GO term: Cajal body
Species: Caenorhabditis elegans
Database: Gene Ontology annotations
Description: A class of nuclear body, first seen after silver staining by Ramon y Cajal in 1903, enriched in small nuclear ribonucleoproteins, and certain general RNA polymerase II transcription factors; ultrastructurally, they appear as a tangle of coiled, electron-dense threads roughly 0.5 micrometers in diameter; involved in aspects of snRNP biogenesis; the protein coilin serves as a marker for Cajal bodies. Some argue that Cajal bodies are the sites for preassembly of transcriptosomes, unitary particles involved in transcription and processing of RNA.
Identifier: GO:0015030
Synonyms: coiled body
Parent terms: is a nuclear ribonucleoprotein granule
Aspect: cellular component
Evidence codes: IBA biological aspect of ancestor; IEA electronic annotation

Genes annotated directly: is active in, IBA (4):
- fib-1 (rRNA 2'-O-methyltransferase fibrillarin)
- tcab-1 (WD_REPEATS_REGION domain-containing protein)
- parn-2 (Target of EGR1 protein 1)
- W03F9.1 (ZPR1 jelly-roll domain-containing protein;Zinc finger protein ZPR1 homolog)

Genes annotated directly: located in, IEA (4):
- frg-1 (Protein FRG1 homolog)
- tdrd-3 (Survival of motor neuron-related-splicing factor 30;Tudor domain-containing protein)
- vrk-1 (Serine/threonine-protein kinase VRK1)
- tgs-1 (Trimethylguanosine synthase)
